BPTF-IN-BZ1
Homo sapiens, Probes & Drugs

Targets (7):
- BPTF (bromodomain PHD finger transcription factor): biochemical pActivity 8.2; cellular pActivity 7.17
- BRD4 (bromodomain containing 4): biochemical pActivity 5.66; cellular pActivity 4.51
- BRD7 (bromodomain containing 7): biochemical pActivity 9.12
- BRD9 (bromodomain containing 9): biochemical pActivity 9.33
- CECR2 (CECR2 histone acetyl-lysine reader): biochemical pActivity 7.96
- KAT2A (lysine acetyltransferase 2A): biochemical pActivity 7.36
- KAT2B (lysine acetyltransferase 2B): biochemical pActivity 7.92
